# unidimensional cell growth (GO:0009826)

Organism: Mus musculus
Source: miEAA, GO Annotations indirect mature

microRNAs (11):
mmu-let-7b-5p mmu-miR-126a-5p mmu-miR-129-5p mmu-miR-15a-5p mmu-miR-16-5p mmu-miR-17-5p mmu-miR-181a-5p mmu-miR-1892 mmu-miR-1b-3p mmu-miR-741-3p mmu-miR-7b-5p
